Organism: Homo sapiens
Source: DisGeNET, curated associations
Class: Disease or Syndrome

Associated genes (101):
- ABAT (4-aminobutyrate aminotransferase): score 0.30; CTD; 1 papers
- ACAT1 (acetyl-CoA acetyltransferase 1): score 0.30; CTD; 1 papers
- ACHE (acetylcholinesterase (Yt blood group)): score 0.30; CTD; 2 papers
- ADCYAP1 (adenylate cyclase activating polypeptide 1): score 0.30; CTD; 1 papers
- ADORA2A (adenosine A2a receptor): score 0.30; CTD; 1 papers
- ADRA1B (adrenoceptor alpha 1B): score 0.30; CTD; 1 papers
- AGT (angiotensinogen): score 0.30; CTD; 1 papers
- ALAD (aminolevulinate dehydratase): score 0.30; CTD; 1 papers
- ALPL (alkaline phosphatase, biomineralization associated): score 0.30; CTD; 2 papers
- APEX1 (apurinic/apyrimidinic endodeoxyribonuclease 1): score 0.30; CTD; 1 papers
- APOE (apolipoprotein E): score 0.30; CTD; 1 papers
- ATP7A (ATPase copper transporting alpha): score 0.30; CTD; 1 papers
- BCHE (butyrylcholinesterase): score 0.30; CTD; 3 papers
- BDNF (brain derived neurotrophic factor): score 0.30; CTD; 3 papers
- CAT (catalase): score 0.30; CTD; 3 papers
- CCK (cholecystokinin): score 0.30; CTD; 1 papers
- CHAT (choline O-acetyltransferase): score 0.30; CTD; 1 papers
- CHRM1 (cholinergic receptor muscarinic 1): score 0.30; CTD; 5 papers
- CHRNA3 (cholinergic receptor nicotinic alpha 3 subunit): score 0.30; CTD; 1 papers
- CHRNA4 (cholinergic receptor nicotinic alpha 4 subunit): score 0.30; CTD; 2 papers
- CHRNA5 (cholinergic receptor nicotinic alpha 5 subunit): score 0.30; CTD; 2 papers
- CHRNA7 (cholinergic receptor nicotinic alpha 7 subunit): score 0.30; CTD; 5 papers
- CHRNB4 (cholinergic receptor nicotinic beta 4 subunit): score 0.30; CTD; 2 papers
- CLU (clusterin): score 0.30; CTD; 1 papers
- ABCC2 (ATP binding cassette subfamily C member 2): score 0.30; CTD; 1 papers
- CNR1 (cannabinoid receptor 1): score 0.30; CTD; 1 papers
- CRH (corticotropin releasing hormone): score 0.30; CTD; 6 papers
- CYP11A1 (cytochrome P450 family 11 subfamily A member 1): score 0.30; CTD; 1 papers
- DRD1 (dopamine receptor D1): score 0.30; CTD; 2 papers
- DRD2 (dopamine receptor D2): score 0.30; CTD; 3 papers
- DRD3 (dopamine receptor D3): score 0.30; CTD; 1 papers
- FAAH (fatty acid amide hydrolase): score 0.30; CTD; 1 papers
- FGF2 (fibroblast growth factor 2): score 0.30; CTD; 1 papers
- FOXG1 (forkhead box G1): score 0.30; CTD; 1 papers
- FOS (Fos proto-oncogene, AP-1 transcription factor subunit): score 0.30; CTD; 4 papers
- GABRA5 (gamma-aminobutyric acid type A receptor subunit alpha5): score 0.30; CTD; 1 papers
- GAD2 (glutamate decarboxylase 2): score 0.30; CTD; 2 papers
- GAMT (guanidinoacetate N-methyltransferase): score 0.30; CTD; 1 papers
- GNB3 (G protein subunit beta 3): score 0.30; CTD; 1 papers
- GRIK1 (glutamate ionotropic receptor kainate type subunit 1): score 0.30; CTD; 1 papers
- HTR1A (5-hydroxytryptamine receptor 1A): score 0.30; CTD; 3 papers
- HTR1B (5-hydroxytryptamine receptor 1B): score 0.30; CTD; 1 papers
- IDH2 (isocitrate dehydrogenase (NADP(+)) 2): score 0.30; CTD; 1 papers
- IFNB1 (interferon beta 1): score 0.30; CTD; 1 papers
- IL1B (interleukin 1 beta): score 0.30; CTD; 1 papers
- IL6 (interleukin 6): score 0.30; CTD; 1 papers
- IMPA1 (inositol monophosphatase 1): score 0.30; CTD; 1 papers
- INS (insulin): score 0.30; CTD; 2 papers
- KCNA2 (potassium voltage-gated channel subfamily A member 2): score 0.30; CTD; 1 papers
- KCNJ11 (potassium inwardly rectifying channel subfamily J member 11): score 0.30; CTD; 1 papers
- KCNQ2 (potassium voltage-gated channel subfamily Q member 2): score 0.30; CTD; 1 papers
- LEP (leptin): score 0.30; CTD; 1 papers
- LETM1 (leucine zipper and EF-hand containing transmembrane protein 1): score 0.30; CTD; 1 papers
- MECP2 (methyl-CpG binding protein 2): score 0.30; CTD; 1 papers
- MT3 (metallothionein 3): score 0.30; CTD; 1 papers
- NGF (nerve growth factor): score 0.30; CTD; 1 papers
- NGFR (nerve growth factor receptor): score 0.30; CTD; 1 papers
- NOS1 (nitric oxide synthase 1): score 0.30; CTD; 1 papers
- NOS2 (nitric oxide synthase 2): score 0.30; CTD; 1 papers
- NPY (neuropeptide Y): score 0.30; CTD; 3 papers
- OPRK1 (opioid receptor kappa 1): score 0.30; CTD; 2 papers
- OPRM1 (opioid receptor mu 1): score 0.30; CTD; 2 papers
- OXT (oxytocin/neurophysin I prepropeptide): score 0.30; CTD; 6 papers
- PAM (peptidylglycine alpha-amidating monooxygenase): score 0.30; CTD; 1 papers
- PDYN (prodynorphin): score 0.30; CTD; 1 papers
- POLG (DNA polymerase gamma, catalytic subunit): score 0.30; CTD; 2 papers
- POMC (proopiomelanocortin): score 0.30; CTD; 6 papers
- PRKCD (protein kinase C delta): score 0.30; CTD; 1 papers
- PTGS2 (prostaglandin-endoperoxide synthase 2): score 0.30; CTD; 1 papers
- PVALB (parvalbumin): score 0.30; CTD; 1 papers
- REST (RE1 silencing transcription factor): score 0.30; CTD; 1 papers
- SLC1A1 (solute carrier family 1 member 1): score 0.30; CTD; 1 papers
- SLC2A1 (solute carrier family 2 member 1): score 0.30; CTD; 3 papers
- SLC6A1 (solute carrier family 6 member 1): score 0.30; CTD; 1 papers
- SLC6A2 (solute carrier family 6 member 2): score 0.30; CTD; 1 papers
- SLC8A1 (solute carrier family 8 member A1): score 0.30; CTD; 1 papers
- SLC8A3 (solute carrier family 8 member A3): score 0.30; CTD; 1 papers
- SOD2 (superoxide dismutase 2): score 0.30; CTD; 1 papers
- SST (somatostatin): score 0.30; CTD; 3 papers
- SSTR2 (somatostatin receptor 2): score 0.30; CTD; 1 papers
- CDKL5 (cyclin dependent kinase like 5): score 0.30; CTD; 1 papers
- SYN2 (synapsin II): score 0.30; CTD; 1 papers
- TBCD (tubulin folding cofactor D): score 0.30; CTD; 1 papers
- TCF4 (transcription factor 4): score 0.30; CTD; 1 papers
- TRH (thyrotropin releasing hormone): score 0.30; CTD; 2 papers
- TSC1 (TSC complex subunit 1): score 0.30; CTD; 1 papers
- TSC2 (TSC complex subunit 2): score 0.30; CTD; 2 papers
- SLC30A1 (solute carrier family 30 member 1): score 0.30; CTD; 1 papers
- MPDZ (multiple PDZ domain crumbs cell polarity complex component): score 0.30; CTD; 1 papers
- NRP2 (neuropilin 2): score 0.30; CTD; 1 papers
- SIGMAR1 (sigma receptor chaperone 1): score 0.30; CTD; 1 papers
- PNKP (polynucleotide kinase 3'-phosphatase): score 0.30; CTD; 1 papers
- GHRL (ghrelin and obestatin prepropeptide): score 0.30; CTD; 1 papers
- RBFOX1 (RNA binding fox-1 homolog 1): score 0.30; CTD; 1 papers
- CNNM2 (cyclin and CBS domain divalent metal cation transport mediator 2): score 0.30; CTD; 1 papers
- PLPPR1 (phospholipid phosphatase related 1): score 0.30; CTD; 1 papers
- SLC17A7 (solute carrier family 17 member 7): score 0.30; CTD; 1 papers
- SLC12A5 (solute carrier family 12 member 5): score 0.30; CTD; 1 papers
- MIB1 (MIB E3 ubiquitin protein ligase 1): score 0.30; CTD; 1 papers
- PIGM (phosphatidylinositol glycan anchor biosynthesis class M): score 0.30; CTD; 1 papers
- HCN1 (hyperpolarization activated cyclic nucleotide gated potassium channel 1): score 0.30; CTD; 1 papers

Disease: Olfactory seizure
UMLS: C0422853
